GO term: histone H3 acetyltransferase activity
Species: Xenopus tropicalis
Database: Gene Ontology annotations
Description: Catalysis of the reaction: acetyl-CoA + histone H3 = CoA + acetyl-histone H3.
Identifier: GO:0010484
Synonyms: H3 histone acetylase activity; H3 histone acetyltransferase activity
Parent terms: is a histone acetyltransferase activity
Child terms with annotated genes: histone H3K14 acetyltransferase activity (2); histone H3K9 acetyltransferase activity (2)
Aspect: molecular function
Evidence codes: IBA biological aspect of ancestor

Genes annotated directly: enables, IBA (4):
- kat6a (K(lysine) acetyltransferase 6A)
- kat2b (K(lysine) acetyltransferase 2B)
- kat7 (lysine acetyltransferase 7)
- kat2a (K(lysine) acetyltransferase 2A)

Further genes annotated to more specific terms (1):
meaf6
